# incomplete actomyosin contractile ring contraction

Organism: Schizosaccharomyces pombe
Source: PomBase single-locus phenotype annotations

A cell phenotype observed in the vegetative growth phase of the life cycle in which actomyosin contractile ring contraction begins, but stops before the ring completely constricts and is disassembled.

Genes whose perturbation gives this phenotype (3):
- rlc1 (myosin II regulatory light chain Rlc1): rlc1-SA (amino_acid_mutation, Not assayed or wild type, cell growth assay) PMID:19570908
- rga7 (Rho-type GTPase-activating protein Rga7): rga7delta (deletion, microscopy) PMID:25977474
- cdc15 (F-BAR domain protein Cdc15): cdc15-3A (amino_acid_mutation, Not assayed or wild type, microscopy) PMID:33357436

Identifier: FYPO:0005903
Synonyms: incomplete actomyosin contractile ring contraction during vegetative growth
Parent terms: is a abnormal actomyosin contractile ring contraction
